# PD227410

Organism: Homo sapiens
Source: Probes & Drugs

Targets (9):
- PHKA2 (phosphorylase kinase regulatory subunit alpha 2): biochemical pActivity 4.9
- TGR: biochemical pActivity 4.0
- FFP: biochemical pActivity 4.7
- MAPT (microtubule associated protein tau): biochemical pActivity 4.95
- HTT (huntingtin): biochemical pActivity 5.05
- NPSR1 (neuropeptide S receptor 1): biochemical pActivity 5.0
- FTL (ferritin light chain): biochemical pActivity 4.5
- RORC (RAR related orphan receptor C): biochemical pActivity 4.93
- HSF1 (heat shock transcription factor 1): cellular pActivity 4.73
